Roberts syndrome
Rattus norvegicus, Rat Genome Database disease ontology annotations

A syndrome characterized by tetraphocomelia, craniofacial anomalies, growth retardation, intellectual disability, and cardiac and renal abnormalities that has material basis in homozygous or compound heterozygous mutation in the ESCO2 gene on chromosome 8p21.1.

Identifier: DOID:5325
Synonyms: Appelt-Gerken-Lenz syndrome; hypomelia hypotrichosis facial hemangioma syndrome; long bone deficiencies associated with cleft lip-palate; pseudothalidomide syndrome; RBS; Roberts-SC phocomelia syndrome
Parent terms: is a autosomal recessive disease; is a syndrome; is a Ectromelia; is a Hypertelorism; is a Craniofacial Abnormalities
Evidence codes: ISO sequence orthology

Genes annotated directly (1):
- Esco2 (establishment of sister chromatid cohesion N-acetyltransferase 2): ISO from OMIM; ISO from ClinVar PMID:15821733; ISO PMID:15821733; 2 more
